Organism: Homo sapiens
Source: Harmonizome dataset GeneRIF Biological Term Annotations
Set type: biological term
Association: gene-biological term associations from literature-supported statements describing functions of genes
Measurement: association by literature curation

Genes (10):
- MC2R (melanocortin 2 receptor)
- MAOA (monoamine oxidase A)
- CDKN2A (cyclin dependent kinase inhibitor 2A)
- SFTPB (surfactant protein B)
- SLC6A3 (solute carrier family 6 member 3)
- COMT (catechol-O-methyltransferase)
- HIF1A (hypoxia inducible factor 1 subunit alpha)
- SLC18A2 (solute carrier family 18 member A2)
- TP53 (tumor protein p53)
- MUSK (muscle associated receptor tyrosine kinase)

Gene set: disruptive
